# intrahepatic bile duct epithelial cell

Organism: Danio rerio
Source: Alliance of Genome Resources curated wild-type expression
Aspect: zebrafish anatomy

An epithelial cell of the intrahepatic portion of the bile duct.

Genes expressed here (1):
- wwtr1 (WW domain containing transcription regulator 1): (Larval:Protruding-mouth, immunohistochemistry) PMID:32439761; (Larval:Days 7-13, immunohistochemistry) PMID:32439761

Identifier: ZFA:0009379
Parent terms: is a anatomical entity; is a duct epithelial cell; part of intrahepatic bile duct
